Set: Collecting Duct Intercalated Cell Kidney Mouse
Species: Mus musculus
Database: Enrichr library CellMarker 2024
Set type: marker genes of a cell type
Resource: http://bio-bigdata.hrbmu.edu.cn/CellMarker/

Genes (106):
- Aco2 (aconitase 2, mitochondrial)
- Adgrf5 (adhesion G protein-coupled receptor F5)
- Aldh1l1 (aldehyde dehydrogenase 1 family, member L1)
- Aldoa (aldolase A, fructose-bisphosphate)
- Amh (anti-Mullerian hormone)
- Aplp2 (amyloid beta precursor-like protein 2)
- Aqp6 (aquaporin 6)
- Atp12a (ATPase, H+/K+ transporting, nongastric, alpha polypeptide)
- Atp1b1 (ATPase, Na+/K+ transporting, beta 1 polypeptide)
- Atp5mk (ATP synthase membrane subunit k)
- Atp6ap1 (ATPase, H+ transporting, lysosomal accessory protein 1)
- Atp6ap2 (ATPase, H+ transporting, lysosomal accessory protein 2)
- Atp6v0a4 (ATPase, H+ transporting, lysosomal V0 subunit A4)
- Atp6v0b (ATPase, H+ transporting, lysosomal V0 subunit B)
- Atp6v0c (ATPase, H+ transporting, lysosomal V0 subunit C)
- Atp6v0d2 (ATPase, H+ transporting, lysosomal V0 subunit D2)
- Atp6v0e (ATPase, H+ transporting, lysosomal V0 subunit E)
- Atp6v1a (ATPase, H+ transporting, lysosomal V1 subunit A)
- Atp6v1b1 (ATPase, H+ transporting, lysosomal V1 subunit B1)
- Atp6v1c2 (ATPase, H+ transporting, lysosomal V1 subunit C2)
- Atp6v1d (ATPase, H+ transporting, lysosomal V1 subunit D)
- Atp6v1e1 (ATPase, H+ transporting, lysosomal V1 subunit E1)
- Atp6v1g3 (ATPase, H+ transporting, lysosomal V1 subunit G3)
- Atp6v1h (ATPase, H+ transporting, lysosomal V1 subunit H)
- Avpr1a (arginine vasopressin receptor 1A)
- Chchd10 (coiled-coil-helix-coiled-coil-helix domain containing 10)
- CKMT1B
- Clcn5 (chloride channel, voltage-sensitive 5)
- Clcnkb (chloride channel, voltage-sensitive Kb)
- Cox6a1 (cytochrome c oxidase subunit 6A1)
- Cox6b1 (cytochrome c oxidase, subunit 6B1)
- Cox7a2 (cytochrome c oxidase subunit 7A2)
- Cpsf4l (cleavage and polyadenylation specific factor 4-like)
- Cyc1 (cytochrome c-1)
- Cystm1 (cysteine-rich transmembrane module containing 1)
- Dab2 (disabled 2, mitogen-responsive phosphoprotein)
- Defb1 (defensin beta 1)
- Dkk3 (dickkopf WNT signaling pathway inhibitor 3)
- Efhd1 (EF hand domain containing 1)
- Emb (embigin)
- Eps8 (EGFR pathway substrate 8)
- Fam13a (family with sequence similarity 13, member A)
- Foxi1 (forkhead box I1)
- Fstl1 (follistatin-like 1)
- Gadd45g (growth arrest and DNA-damage-inducible 45 gamma)
- Cycs (cytochrome c, somatic)
- Guca2a (guanylate cyclase activator 2a (guanylin))
- Hepacam2 (HEPACAM family member 2)
- Hes1 (hes family bHLH transcription factor 1)
- Hexb (hexosaminidase B)
- Hmx2 (H6 homeobox 2)
- Hook3 (hook microtubule tethering protein 3)
- Id2 (inhibitor of DNA binding 2)
- Insrr (insulin receptor-related receptor)
- Itm2b (integral membrane protein 2B)
- Itpr2 (inositol 1,4,5-triphosphate receptor 2)
- Kit (Kit proto-oncogene receptor tyrosine kinase)
- Ldhb (lactate dehydrogenase B)
- Lgals3 (lectin, galactose binding, soluble 3)
- Mcoln3 (mucolipin 3)
- Mdh1 (malate dehydrogenase 1, NAD (soluble))
- Mindy1 (MINDY lysine 48 deubiquitinase 1)
- Mkks (McKusick-Kaufman syndrome)
- Mme (membrane metallo endopeptidase)
- Ncoa7 (nuclear receptor coactivator 7)
- Ndufv2 (NADH:ubiquinone oxidoreductase core subunit V2)
- NR1I4
- Ociad2 (OCIA domain containing 2)
- Oxgr1 (oxoglutarate (alpha-ketoglutarate) receptor 1)
- Pam (peptidylglycine alpha-amidating monooxygenase)
- Parm1 (prostate androgen-regulated mucin-like protein 1)
- Pde1a (phosphodiesterase 1A, calmodulin-dependent)
- Pgrmc1 (progesterone receptor membrane component 1)
- Ppargc1a (peroxisome proliferative activated receptor, gamma, coactivator 1 alpha)
- Ppfibp2 (PTPRF interacting protein, binding protein 2 (liprin beta 2))
- Prdx5 (peroxiredoxin 5)
- Ralgapa2 (Ral GTPase activating protein, alpha subunit 2 (catalytic))
- Rcan2 (regulator of calcineurin 2)
- Rgs2 (regulator of G-protein signaling 2)
- Rhcg (Rh family C glycoprotein)
- Rnf152 (ring finger protein 152)
- S100a1 (S100 calcium binding protein A1)
- S100g (S100 calcium binding protein G)
- Scand1 (SCAN domain-containing 1)
- Sdhd (succinate dehydrogenase complex, subunit D, integral membrane protein)
- Sec23b (SEC23 homolog B, COPII coat complex component)
- Serpinb9 (serine (or cysteine) peptidase inhibitor, clade B, member 9)
- Sgk1 (serum/glucocorticoid regulated kinase 1)
- Slc25a4 (solute carrier family 25 (mitochondrial carrier, adenine nucleotide translocator), member 4)
- Slc25a5 (solute carrier family 25 (mitochondrial carrier, adenine nucleotide translocator), member 5)
- Slc26a4 (solute carrier family 26, member 4)
- Slc4a9 (solute carrier family 4, sodium bicarbonate cotransporter, member 9)
- Sod2 (superoxide dismutase 2, mitochondrial)
- Syn2 (synapsin II)
- Tacc2 (transforming, acidic coiled-coil containing protein 2)
- Tbc1d24 (TBC1 domain family, member 24)
- Tdrp (testis development related protein)
- Tfcp2l1 (transcription factor CP2-like 1)
- Tinagl1 (tubulointerstitial nephritis antigen-like 1)
- Tmbim4 (transmembrane BAX inhibitor motif containing 4)
- Tmem117 (transmembrane protein 117)
- Tmem213 (transmembrane protein 213)
- Tmem61 (transmembrane protein 61)
- Tubb2a (tubulin, beta 2A class IIA)
- Uqcr11 (ubiquinol-cytochrome c reductase, complex III subunit XI)
- Uqcrb (ubiquinol-cytochrome c reductase binding protein)
